Organism: Homo sapiens
Source: Enrichr library Elsevier Pathway Collection
Set type: genes taking part in a curated pathway
Resource: http://www.transgene.ru/disease-pathways/

Genes (26):
GNAI3, PLA2G4A, MAP2K1, BDKRB1, RASGRF1, MAP2K3, KNG1, PLCB1, MAPK3, GNA12, GNA13, MAP2K6, GNAI1, PTGDS, BDKRB2, RAF1, MAP3K1, ITPR1, GNAI2, GNAS, MAP2K2, GNA11, MAPK14, GNAQ, RASGRP1,
MAPK1

Gene list: BDKRB1/2 -> Prostaglandin Generation
